Transcription factor: ZFP90 (ZFP90 zinc finger protein)
Species: Homo sapiens
Database: ChEA3 tissue library, colon
Content: genes co-expressed with the factor in samples of this tissue

Co-expressed genes (300):
RP11-50E11.2 SMURF2P1 SCAMP1 FBP2 TEX21P BMS1P2 PRIM2 RP11-553K23.2 RP13-33H18.1 KIF28P RP11-402G3.3 ULK4P2 AC010547.9 CCDC192 SPTLC1P1 BMS1P4 BMS1P3 CASP8AP2 CR848007.2 RP11-266K4.1 STRIP1 ANKRD18CP RP11-23J9.7 AP002884.2 ALX3
CTD-2547E10.6 RPSAP41 AC004381.8 RFPL1 HMGB1P35 YTHDF3 LINC00674 RP3-465N24.5 AC016582.2 FAM238A RPL13P6 AC000095.12 PRSS51 HSFY2 RP11-403I13.4 MRPL35P3 OR8T1P ENPP7P1 GS1-259H13.13 CTD-2313N18.7 XX-FW81066F1.2 GPR79P RP11-403I13.9 ERLEC1P1 AC009120.3
RP11-100G15.12 NUPR2 HMGN2P35 RP11-74M13.5 RP3-511B24.5 BMS1P7 HMGN2P38 ANTXRLP1 MED28P7 TDH C5orf67 CTC-250P20.2 CCDC179 IFITM4P PDZK1P1 BP-2171C21.2 ENPP7P2 RP11-885B4.2 RP11-262H14.11 OR2A1 KCNK4 RP11-894J14.5 RP11-119D9.4 ST3GAL1P1 ZNF883
RP11-84A14.6 RP11-369J21.13 DEFB109B PPP1R2P1 CEP164P1 ENPP7P4 OR5BK1P NBPF5P PZP2P RP4-614O4.11 MRPS6P2 SPINK7 DEFB109D DEFB131A RP11-382B18.5 RP11-453E17.3 CTD-2207L17.1 PTCHD3P1 RP11-303G3.6 FAM25BP NFATC3 RP13-210D15.9 PFN1P3 GIMD1 OR52H2P
AP005242.1 RP13-210D15.4 CLDN34 ADAM20P1 CTXN2 ZNF839P1 PARGP1 AC130709.1 RP11-157L3.6 RP11-508N22.9 PFN1P6 CSPG4P11 AC213203.1 RP11-481L19.3 ENPP7P7 PGBD4P3 GRIFIN RP11-481L19.2 HMGN2P47 RP1-172N19.1 RP11-1221G12.2 CTC-295J13.3 ENPP7P3 MOXD2P RP11-343C2.9
DEFB109A PARP4P3 DASS-23B5.1 SPDYE18 RP11-690I21.3 GLUD1P6 RP11-206L10.8 AC131097.4 TRGV1 OR5AH1P PTP4A1P6 CPLX3 CLEC20A RP11-15B24.3 HCG22 AC007283.4 FAM91A3P OR2C3 ACOT6 AC090958.5 RP11-403P17.5 RP11-55J15.2 CYP4A26P VPS11 TTC36
RP11-295P9.13 FAM25G AC005779.2 GABARAPL3 AC144568.4 RP11-402G3.5 AC025263.3 RP11-64D22.5 RP11-727A23.8 RP11-214K3.25 AC007228.8 CEACAM20 ZNF705A NUP210P3 RP11-141C7.5 ZNF705EP UHRF2P1 KRT73 GJA9 RP11-404P21.9 RP11-433C9.3 RP11-106M3.2 FAM25A PFN1P4 RP5-937E21.8
TEX12 OR52V1P RP11-96C23.11 SERTM2 RP11-204M4.2 RAB28P5 RP4-777O23.3 AC010642.2 RP11-340E6.1 RP11-474N8.9 MGAM2 RP11-586K12.13 AC007875.2 AC055876.1 BPIFB9P RP11-495P10.10 UOX CD99P1 RP11-343C2.7 RP11-12A20.11 TAS2R12P PPP1R2P2 SMIM10L2B GOLGA8M ABCB1
CSNK1A1P1 ZNF337 BP-2189O9.2 TMED11P RBMY2EP GPR61 RP11-98L12.2 RP11-23J9.6 RAB40AL CTC-459F4.6 SIGLEC22P RP11-572F4.1 RP11-146B14.1 OR7E13P AC018804.6 AC073135.8 CICP6 RP11-113C12.4 RP11-440I14.4 FAM90A2P RP11-100G15.10 CDRT15 AC114737.3 RPL7P42 ETDB
KLRA1P RP11-755J8.1 RP11-330M2.4 SNX18P26 SULT1A3 RP11-1223D19.1 ZFP92 HMGN2P27 PFN1P10 RP11-505K9.4 FAM91A1 RP11-231C14.6 TRIM26BP SLC6A21P RP11-741G21.1 TRIM17 OR6E1P RP11-702H23.2 NIPA2P1 BP-21264C1.1 AL450992.6 PFN1P8 RPS21P4 RP11-192I24.1 LDC1P
AC093724.2 GS1-124K5.8 RP11-458D21.5 ATE1OSP CSPG4P13 RP11-69H7.2 PGA5 FAM187A UBE2Q2P11 RP5-875O13.6 HNRNPA1P62 MIPEPP3 RP11-1396O13.1 BMS1P12 ZCCHC18 ZNF550 CH17-478G19.2 RP11-58C22.1 RP11-551L14.8 RTL1 RP11-353N4.5 LINC03124 RIOX1 CTD-2285G11.1 UBE2L2
SLC25A24P1 SPDYE1 SERGEF BBOF1 RP11-481A20.10 CCL27 RP11-392E22.5 HCG27 AC023908.1 KRT89P FAM86HP AF011889.5 RP4-533D7.3 H1-12P NR2E3 RPL23AP64 RP11-1280N14.3 ZNF512 COX7BP2 RP11-697N18.3 MBL1P CSPG4P5 OR14A2 GLUD1P2 AKR1C8
